# amelogenesis imperfecta type 1E

Organism: Mus musculus
Source: Alliance of Genome Resources disease annotations
Evidence codes: IEA electronic annotation; TAS traceable author statement

An amelogenesis imperfecta that has material basis in X-linked dominant mutation in the gene encoding amelogenin (AMELX).

Associated genes (1):
- Amelx (amelogenin, X-linked): implicated, TAS (Amelx<Rgsc888>) PMID:20067920; TAS (Amelx<tm1Kul>) PMID:11406633 | implicated via orthology, IEA based on AMELX (Hsa)

Shown not to apply (1):
- Amelx : not implicated, TAS (Tg(Amelx)42Msnd) PMID:11243888

Identifier: DOID:0110058
Synonyms: AI1E; AIH1; AMELOGENESIS IMPERFECTA, HYPOMATURATION TYPE, WITH SNOW-CAPPED TEETH; amelogenesis imperfecta hypomaturationtype with snow-capped teeth; amelogenesis imperfecta, hypoplastic/hypomaturation, X-linked 1; amelogenesis imperfecta, type 1E, with snow-capped teeth
Parent terms: is a X-linked dominant disease; is a amelogenesis imperfecta
